# retinitis pigmentosa 99

Organism: Xenopus laevis
Source: Alliance of Genome Resources disease annotations
Evidence codes: IEA electronic annotation

A retinitis pigmentosa that has material basis in mutation in the RLBP1 gene on chromosome 15q26.1.

Associated genes (1):
- idh3g.S (isocitrate dehydrogenase (NAD(+)) 3 gamma S homeolog): implicated via orthology, IEA based on IDH3G (Hsa)

Identifier: DOID:0061127
Synonyms: RP99
Parent terms: is a retinitis pigmentosa
